pheromone biosynthetic process
Caenorhabditis elegans, Gene Ontology annotations

The chemical reactions and pathways resulting in the formation of pheromones, a substance that is secreted and released by an organism and detected by a second organism of the same or a closely related species, in which it causes a specific reaction, such as a definite behavioral reaction or a developmental process.

Identifier: GO:0042811
Synonyms: pheromone anabolism; pheromone biosynthesis; pheromone formation; pheromone synthesis
Parent terms: is a hormone biosynthetic process; is a pheromone metabolic process; is a secondary metabolite biosynthetic process
Aspect: biological process
Evidence codes: IEA electronic annotation; IMP mutant phenotype

Genes annotated directly (8):
- acox-1.1 (Acyl-coenzyme A oxidase acox-1.1): involved in, IMP PMID:20610393
- acox-1.3 (Acyl-coenzyme A oxidase acox-1.3): involved in, IMP PMID:20610393
- acox-1.4 (Acyl-coenzyme A oxidase acox-1.4): involved in, IMP PMID:20610393
- acox-1.5 (putative acyl-coenzyme A oxidase acox-1.5): involved in, IMP PMID:20610393
- coq-1 (All trans-polyprenyl-diphosphate synthase PDSS1): involved in, IEA
- daf-22 (Non-specific lipid-transfer protein-like 2): involved in, IMP (occurs in intestine) PMID:19174521; IMP PMID:19496754; IMP PMID:20610393
- dhs-28 (Ketoreductase domain-containing protein): involved in, IMP PMID:19174521; IMP PMID:19496754
- fdps-1 (Farnesyl pyrophosphate synthase): involved in, IEA
